Set: TXN
Species: Homo sapiens
Database: Harmonizome dataset Pathway Commons Protein-Protein Interactions
Description: thioredoxin. The protein encoded by this gene acts as a homodimer and is involved in many redox reactions. The encoded protein is active in the reversible S-nitrosylation of cysteines in certain proteins, which is part of the response to intracellular nitric oxide. This protein is found in the cytoplasm. Two transcript variants encoding different isoforms have been found for this gene. [provided by RefSeq, Oct 2011] (NCBI Entrez Gene Database, 7295)
Link: http://www.ncbi.nlm.nih.gov/gene/7295
Set type: interacting protein
Association: protein-protein associations from low-throughput or high-throughput protein-protein interaction data
Measurement: association by data aggregation

Genes (1904):
AAK1, AAMP, AARS1, ABAT, ABCA1, ABCA9, ABCB1, ABCE1, ABCF1, ABHD12, ABL1, ABRA, ACAA1, ACACA, ACACB, ACAD9, ACADM, ACAT1, ACLY, ACO2, ACOT8, ACOX1, ACP1, ACSM3, ACTA2,
ACTB, ACTBL2, ACTC1, ACTG1, ACTN1, ACTN4, ACTR1A, ACTR2, ACTR3, ADAMTS20, ADAMTSL4, ADIPOR1, ADNP, AFAP1, AFG3L2, AGFG1, AGK, AGL, AGO1, AGO2, AGO3, AGPAT1, AHCY, AHCYL1, AHNAK,
AHNAK2, AHSA1, AIFM1, AIFM2, AIMP1, AIMP2, AJAP1, AK2, AKAP8, AKR7A2, ALB, ALDH18A1, ALDH1B1, ALDH2, ALDH3A2, ALDH9A1, ALDOA, ALDOC, ALG1, ALKBH5, ALPK3, ALYREF, AMPD1, ANAPC1, ANAPC10,
ANK2, ANKFY1, ANKHD1, ANKRD17, ANLN, ANP32A, ANP32B, ANXA1, ANXA2, ANXA4, ANXA7, AP2B1, AP2M1, AP2S1, AP3B1, AP3D1, AP4B1, APEX1, API5, APOBEC3B, APOE, APRT, AQR, ARCN1, ARF1,
ARF5, ARFGAP1, ARG1, ARHGAP1, ARHGEF2, ARID4B, ARID5B, ARL1, ARL2, ARL8A, ARL8B, ARPC4, ASF1A, ASH2L, ASNS, ASPH, ATAD3A, ATG16L1, ATG3, ATG4A, ATG4B, ATG7, ATIC, ATM, ATP1A1,
ATP1A2, ATP1B3, ATP2A2, ATP5F1A, ATP5F1B, ATP5F1C, ATP5F1D, ATP5ME, ATP5MF, ATP5MG, ATP5MK, ATP5PB, ATP5PD, ATP5PF, ATP5PO, ATP6V1D, ATP6V1F, ATP6V1G2, ATXN10, ATXN2L, AUH, AUP1, AURKB, AZGP1, BACH1,
BAG2, BAG4, BAHCC1, BASP1, BAX, BCAP31, BCAR1, BCAR3, BCAS2, BCKDHA, BCL2L2-PABPN1, BCL7C, BCLAF1, BEND5, BET1, BICRA, BIN1, BLVRB, BOLA2, BPTF, BRD10, BRIX1, BRWD1, BSG, BUB1,
BUB3, BUD23, BUD31, BYSL, BZW1, C18orf32, C19orf53, C1orf35, C1QBP, C3, C4A, C8orf33, CACNA1G, CACYBP, CAD, CALCOCO2, CALD1, CALM1, CALML5, CALR, CAMK2D, CAMK2G, CAMSAP3, CAND1, CANX,
CAPN1, CAPNS1, CAPRIN1, CAPZA1, CAPZB, CARM1, CASP3, CAT, CAV1, CAVIN1, CAVIN3, CBFB, CBL, CBLB, CBR3, CBS, CBX3, CCAR1, CCDC124, CCDC47, CCDC59, CCDC85C, CCM2L, CCT2, CCT3,
CCT4, CCT5, CCT6A, CCT7, CCT8, CD2AP, CD40, CDC23, CDC26, CDC42, CDC42EP1, CDC5L, CDC73, CDCP1, CDIPT, CDK1, CDK2, CDK4, CDK5, CDK5RAP2, CDKN1A, CDKN1B, CDSN, CDV3, CDYL,
CELF2, CENPV, CEP170, CEP55, CEPT1, CFAP410, CFAP91, CFL1, CHAF1A, CHAF1B, CHCHD3, CHCHD6, CHD4, CHMP2A, CHMP4B, CHP1, CHTOP, CIB1, CIRBP, CIZ1, CKAP4, CKAP5, CKB, CLASP1, CLEC11A,
CLIC1, CLINT1, CLPB, CLPP, CLPX, CLSTN1, CLTA, CLTC, CLTCL1, CMYA5, CNBP, CNDP2, CNN3, CNOT1, CNOT11, CNOT12, CNOT4, CNTN5, COA5, COA6, COASY, COL1A1, COPA, COPB1, COPG1,
COPS5, COPS6, CORO1C, COX17, COX4I1, COX5A, COX5B, COX6C, COXFA4, CPAP, CPSF1, CPSF2, CPSF3, CPSF6, CPSF7, CPT2, CRKL, CROCC, CS, CSDE1, CSE1L, CSF1, CSMD2, CSNK1A1, CSNK2A1,
CSNK2A2, CSNK2B, CSTA, CSTB, CSTF2, CSTF3, CTBP1, CTNNA1, CTNND1, CTPS1, CTR9, CTSA, CTSD, CTSH, CTTN, CUL1, CUL2, CUL3, CUL4B, CUL9, CWF19L1, CYB5B, CYB5R3, CYBA, CYC1,
CYP2C8, CYP2U1, CYP4Z2P, DACT1, DAD1, DAGLB, DAP3, DARS1, DAZAP1, DBN1, DBR1, DCD, DCPH1, DCUN1D1, DDB1, DDOST, DDX1, DDX17, DDX18, DDX20, DDX21, DDX24, DDX27, DDX39B, DDX3X,
DDX3Y, DDX41, DDX42, DDX47, DDX5, DDX51, DDX55, DDX6, DECR1, DECR2, DENND3, DENND6B, DES, DGAT2L7P, DHCR7, DHRS7, DHRS7B, DHX15, DHX16, DHX29, DHX30, DHX36, DHX57, DHX58, DHX8,
DHX9, DIAPH1, DIMT1, DIP2B, DIRAS2, DIS3, DKC1, DLAT, DLD, DLST, DNAAF4, DNAH8, DNAJA1, DNAJA2, DNAJA3, DNAJA4, DNAJB1, DNAJB11, DNAJB12, DNAJC10, DNAJC11, DNAJC7, DNAJC9, DNM1L, DNM2,
DNMT1, DOCK7, DOK1, DOK7, DPF2, DPM1, DRG1, DSC2, DSG1, DSG4, DSP, DTD1, DTYMK, DUS3L, DUSP15, DUT, DYNC1H1, DYNC1LI1, DYNLL2, DYNLRB1, DYNLT1, EBNA1BP2, ECH1, ECPAS, ECSIT,
EDC4, EEF1A1, EEF1A2, EEF1B2, EEF1D, EEF1E1, EEF1G, EEF2, EFNB1, EFTUD2, EGFR, EHHADH, EIF1B, EIF2AK2, EIF2B3, EIF2S1, EIF3A, EIF3B, EIF3C, EIF3D, EIF3E, EIF3F, EIF3G, EIF3H, EIF3I,
EIF3K, EIF3L, EIF3M, EIF4A1, EIF4A3, EIF4B, EIF4E, EIF4G1, EIF4G2, EIF4G3, EIF4H, EIF5A, EIF5A2, EIF6, EIPR1, ELAVL1, ELFN1, ELOB, ELOC, EMD, EMG1, ENO1, ENO2, EP400, EPB41,
EPC1, EPDR1, EPHA2, EPHB4, EPHX1, EPPK1, EPRS1, EPS15L1, ERBB2, ERBIN, ERC1, ERH, ERLIN1, ERLIN2, ERP44, ESD, ESS2, ESYT1, ESYT2, ETF1, ETFA, ETV3, ETV6, EWSR1, EXOSC1,
EXOSC10, EXOSC2, EXOSC3, EXOSC4, EXOSC5, EXOSC9, EZR, F7, F8, FAF2, FAM107A, FAM117B, FAM162A, FAM186B, FAM91A1, FANCD2, FANCI, FANCM, FARSB, FASN, FASTKD1, FASTKD2, FASTKD4, FAU, FBL,
FBXO11, FERMT2, FERMT3, FHL2, FIP1L1, FIS1, FKBP1A, FKBP4, FKBP8, FLCN, FLG, FLG2, FLNA, FLNB, FLNC, FLYWCH1, FN1, FNIP1, FOSL1, FOSL2, FOXC2, FOXK1, FOXK2, FOXP1, FRMD6,
FRMPD4, FSCN1, FST, FTO, FTSJ3, FUBP1, FUBP3, FUS, FXR1, FYCO1, FZD10, FZR1, G3BP1, G3BP2, G6PD, GABARAP, GABARAPL1, GABARAPL2, GABRR1, GALK1, GANAB, GAPDH, GAR1, GARS1, GART,
GATAD2A, GCN1, GEMIN5, GFAP, GFER, GFPT1, GGH, GID8, GIGYF1, GIPC1, GLA, GLO1, GLRX3, GM2A, GMDS, GMPPA, GMPS, GNAI3, GNB1L, GNB3, GNL3, GNL3L, GOLGA7, GOT1, GP1BB,
GPC4, GPC6, GPI, GPR158, GPRASP2, GPX1, GRB2, GRSF1, GRWD1, GSK3B, GSN, GSTK1, GSTP1, GTF2B, GTF2I, GTF3C3, GTF3C4, GTF3C5, GTPBP4, GTSE1, GUCY2F, GYG1, GYS1, H1-0, H1-1,
H1-10, H1-2, H1-3, H1-4, H1-5, H2AC4, H2AZ1, H2AZ2, H2BC13, H2BC14, H2BC21, H2BC7, H3-3A, H3-4, H4C6, HACD3, HADHA, HADHB, HAT1, HBA2, HBE1, HBG1, HBG2, HBZ, HCFC2,
HDHD5, HDLBP, HEATR1, HEBP2, HERC2, HEY1, HIKESHI, HIP1, HIP1R, HIRA, HK1, HK2, HLA-B, HM13, HMGA1, HMGB1, HMGB2, HMMR, HNRNPA0, HNRNPA1, HNRNPA2B1, HNRNPA3, HNRNPAB, HNRNPC, HNRNPCL1,
HNRNPD, HNRNPDL, HNRNPF, HNRNPH1, HNRNPH2, HNRNPH3, HNRNPK, HNRNPL, HNRNPLL, HNRNPM, HNRNPR, HNRNPU, HNRNPUL1, HNRNPUL2, HOXA10, HOXA9, HOXB5, HOXB9, HOXC8, HOXC9, HP1BP3, HPRT1, HSD17B10, HSD17B12, HSD17B4,
HSDL2, HSP90AA1, HSP90AA2P, HSP90AB1, HSP90AB2P, HSP90B1, HSPA1B, HSPA1L, HSPA4, HSPA4L, HSPA5, HSPA6, HSPA7, HSPA8, HSPA9, HSPB1, HSPBP1, HSPD1, HSPE1, HSPH1, HUWE1, HYOU1, IARS1, IDH1, IDH2,
IER3IP1, IFIT1B, IFIT2, IFIT3, IGF2BP1, IGF2BP2, IGF2BP3, IGF2R, IGHG1, IGHG2, IGHM, IGKV1-5, IK, IL16, IL1B, ILF2, ILF3, IMMT, IMPDH2, INPP4B, INPPL1, INSM1, IPO5, IPO7, IQCB1,
IQGAP1, IQGAP2, IQSEC1, IRAK1, IRGQ, IRS4, IST1, ITGA4, ITGA5, ITGAL, ITGB1, ITSN2, JUN, JUP, KALRN, KANK2, KARS1, KBTBD6, KCNAB2, KCNG3, KCNH2, KEAP1, KHDRBS1, KHSRP, KIAA0319,
KIDINS220, KIF12, KIF20B, KIF2C, KLF10, KLF16, KLHL12, KMT2A, KPNA2, KPNB1, KRT1, KRT10, KRT13, KRT14, KRT16, KRT17, KRT18, KRT19, KRT2, KRT24, KRT27, KRT3, KRT31, KRT33B, KRT35,
KRT4, KRT5, KRT6A, KRT6B, KRT6C, KRT71, KRT75, KRT76, KRT77, KRT78, KRT8, KRT80, KRT82, KRT85, KRT9, KRTCAP2, KYAT3, KYNU, LAMP1, LANCL1, LARP1, LARP4B, LARS1, LBX2, LCN12,
LDHA, LDHB, LENG1, LETM1, LETM2, LGALS1, LGALS3BP, LGALS7B, LGMN, LIG3, LIMS1, LIN7A, LLGL1, LMAN1, LMAN2, LMNA, LMNB1, LONP1, LOX, LRP1B, LRPPRC, LRRC15, LRRC47, LRRC59, LSM1,
LSM14A, LSM2, LSM3, LSM4, LSM6, LSM7, LTV1, LUC7L2, LUZP1, LYAR, LYPLA1, LYPLA2, LYPLAL1, M6PR, MACF1, MACROD1, MACROH2A1, MAD2L1, MAGEB10, MAGI1, MAIP1, MAP1A, MAP1B, MAP1LC3A, MAP1LC3B,
MAP1S, MAP3K1, MAP3K5, MAP3K7, MAP4, MAP4K4, MAP7D1, MAP7D2, MAPK1, MAPRE1, MARCKS, MARK2, MARS1, MAST4, MAT2A, MATN4, MATR3, MAX, MAZ, MBNL1, MCCC2, MCF2L2, MCM2, MCM3, MCM4,
MCM5, MCM6, MCM7, MCTP2, MDH2, MDN1, MED12L, MED14, MED30, MED8, MEMO1, MFHAS1, MIB1, MIDEAS, MIF, MINK1, MKI67, MLF2, MLH1, MLLT11, MMP2, MMS19, MOB1A, MOB1B, MOGS,
MOV10, MPO, MPP2, MRGBP, MRPL14, MRPL19, MRPL43, MRPL53, MRPS11, MRPS14, MRPS18B, MRPS22, MRPS23, MRPS9, MRTFA, MRTO4, MSANTD4, MSH2, MSH6, MSN, MSX1, MTA2, MTAP, MTDH, MTHFD1,
MTHFD1L, MTPN, MTREX, MTRF1, MUC3A, MUC5AC, MYBBP1A, MYC, MYCBP2, MYD88, MYH10, MYH9, MYL12A, MYL4, MYL6, MYO18A, MYO1B, MYO1D, MZT2B, NAA15, NAA38, NABP2, NACA, NAIP, NAP1L1,
NAP1L4, NAPA, NAT10, NAV3, NBR1, NCBP1, NCF4, NCOA5, NCOA7, NCOR1, NCOR2, NDUFA13, NDUFA2, NDUFA5, NDUFA8, NDUFAF3, NDUFAF4, NDUFS1, NDUFS2, NDUFS3, NDUFS7, NEDD4, NEFM, NEK1, NEK9,
NFE2, NFIL3, NFKB1, NHERF1, NIF3L1, NIP7, NIPSNAP1, NIPSNAP2, NKRF, NME1, NME2, NOB1, NOC3L, NOM1, NOMO2, NOMO3, NONO, NOP2, NOP56, NPC1L1, NPEPPS, NPM1, NPR1, NPTX2, NQO1,
NR3C1, NRDC, NSDHL, NSMAF, NSRP1, NSUN2, NTPCR, NUCLEOLIN, NUDC, NUDT1, NUDT16L1, NUDT21, NUMA1, NUP155, NUP205, NUP210, NUP214, NUP50, NUP88, NUP93, NUP98, NXF1, OAT, OBSCN, OPA1,
OPHN1, OSBPL8, OTUB1, OTUD4, OXSR1, P3H1, P4HB, PABPC1, PABPC4, PABPN1, PACS1, PADI2, PAFAH1B3, PAICS, PAIP2, PALD1, PAN2, PARP1, PCBD1, PCBP1, PCBP2, PCK2, PCM1, PCMT1, PCNA,
PCYOX1, PDCD10, PDCD6, PDCD6IP, PDCD7, PDHA1, PDHA2, PDHB, PDIA3, PDIA4, PDIA6, PDLIM4, PDLIM7, PDS5B, PDXK, PEBP1, PECR, PEF1, PEG10, PES1, PEX19, PFDN2, PFKL, PFKP, PFN1,
PFN2, PGAM2, PGAM5, PGD, PGK1, PGM2, PGRMC1, PGRMC2, PHB1, PHB2, PHF20, PHF5A, PHF6, PHGDH, PHLDB2, PI4KA, PICALM, PIK3R2, PIN1, PINX1, PIP, PITX2, PKLR, PKM, PKP1,
PKP2, PLA2G4A, PLCB3, PLEC, PLEKHH1, PLOD1, PLOD2, PLOD3, PLP2, PLRG1, PLS3, PML, PMVK, PNKD, PNN, PNO1, PNP, POF1B, POFUT2, POLD1, POLD2, POLD3, POLDIP2, POLDIP3, POLG,
POLR1A, POLR2A, POLR2E, POLR2H, POLR3A, POLRMT, POP4, PPA1, PPA2, PPIA, PPID, PPIH, PPIL1, PPIP5K2, PPP1CA, PPP1CB, PPP1CC, PPP2CA, PPP2CB, PPP2R1A, PPP2R1B, PPP2R2B, PPP2R2D, PPP2R3B, PPP2R5C,
PPP3CB, PPP6C, PPT1, PRC1, PRDX1, PRDX2, PRDX3, PRDX4, PRDX5, PRDX6, PREX2, PRG4, PRH2, PRKAA1, PRKAG1, PRKAR1B, PRKAR2A, PRKCA, PRKCI, PRKCZ, PRKDC, PRKN, PRMT1, PRMT5, PRPF19,
PRPF3, PRPF31, PRPF38B, PRPF39, PRPF6, PRPF8, PRPH, PRR11, PRRC2A, PRRC2C, PRXL2A, PSMA1, PSMA3, PSMA4, PSMA5, PSMA6, PSMA7, PSMB1, PSMB2, PSMB5, PSMB6, PSMC1, PSMC3, PSMC4, PSMC5,
PSMC6, PSMD11, PSMD12, PSMD13, PSMD2, PSMD6, PSMD9, PSME3, PSPC1, PSPH, PTBP1, PTBP3, PTCD1, PTGES3, PTK2, PTK2B, PTPN1, PTPN11, PTPN23, PTPN6, PTRH2, PUF60, PUM1, PURA, PUS1,
PUS7, PUS7L, PWP1, PXN, PYCR1, PYGB, PYGL, QARS, QKI, QPCT, QPCTL, RAB10, RAB11A, RAB11FIP5, RAB14, RAB15, RAB1A, RAB1B, RAB21, RAB23, RAB33B, RAB35, RAB39A, RAB3GAP2, RAB5C,
RAB6A, RAB7A, RAB8B, RABAC1, RAC2, RAC3, RACK1, RAD23A, RAD50, RAE1, RAG1, RALGAPA1, RALY, RAN, RANBP1, RANBP2, RANBP6, RANBP9, RAP1B, RAP2C, RARS1, RASAL3, RASSF1, RASSF5, RAVER1,
RBBP4, RBBP6, RBFA, RBFOX2, RBM10, RBM12, RBM12B, RBM14, RBM15, RBM15B, RBM19, RBM22, RBM26, RBM27, RBM28, RBM3, RBM34, RBM39, RBM4, RBM42, RBM4B, RBMS2, RBMX, RBMXL2, RBPJ,
RCBTB1, RCC2, RCN1, RCN2, RDX, RECQL, RER1, RFC1, RFC2, RFC3, RFC4, RFC5, RFT1, RFX7, RIF1, RIMS2, RNASEH1, RNF130, RNMT, RNPC3, RNPS1, RO60, RPA1, RPF2, RPL10,
RPL10A, RPL10L, RPL11, RPL12, RPL13, RPL13A, RPL14, RPL15, RPL17, RPL18, RPL18A, RPL19, RPL21, RPL22, RPL23, RPL23A, RPL24, RPL26, RPL26L1, RPL27, RPL27A, RPL28, RPL29, RPL3, RPL30,
RPL31, RPL32, RPL34, RPL35, RPL35A, RPL36, RPL36A, RPL37, RPL37A, RPL38, RPL4, RPL5, RPL6, RPL7, RPL7A, RPL7L1, RPL8, RPLP0, RPLP1, RPLP2, RPN1, RPN2, RPP30, RPRD1A, RPRD2,
RPS10, RPS11, RPS12, RPS13, RPS14, RPS15A, RPS16, RPS17, RPS18, RPS19, RPS19BP1, RPS2, RPS20, RPS21, RPS23, RPS24, RPS25, RPS26, RPS27, RPS27L, RPS28, RPS29, RPS3, RPS3A, RPS4X,
RPS4Y2, RPS5, RPS6, RPS7, RPS8, RPS9, RPSA, RPTN, RRM1, RRM2, RRM2B, RRP1, RRP1B, RRS1, RSL1D1, RTCB, RTRAF, RUNX1, RUNX2, RUVBL1, RUVBL2, S100A11, S100A16, S100A7, S100A8,
S100A9, SACK1D, SACM1L, SACS, SAFB, SAFB2, SAMD9L, SAMHD1, SAR1B, SARS1, SART3, SBNO2, SCAF11, SCAMP3, SCAP, SCO2, SCRIB, SDCBP, SDF2L1, SDF4, SDHA, SDHB, SEC11C, SEC16A, SEC22B,
SEC23A, SEC23B, SEC24A, SEC24B, SEC24C, SEC31A, SEC61A1, SEC61B, SEPTIN7, SEPTIN9, SERBP1, SERPINB13, SERPINB2, SERPINB3, SERPINB4, SERPINE1, SERPINH1, SET, SETX, SF1, SF3A1, SF3B1, SF3B3, SF3B4, SF3B5,
SFN, SFPQ, SFXN1, SGO2, SH3BP4, SH3RF1, SHANK2, SHC1, SHE, SHMT1, SHMT2, SIAH1, SIN3A, SIPA1L3, SKA3, SKP1, SLC16A1, SLC1A5, SLC25A1, SLC25A10, SLC25A11, SLC25A12, SLC25A13, SLC25A18, SLC25A3,
SLC25A4, SLC25A5, SLC25A6, SLC2A1, SLC37A4, SLC3A2, SLIRP, SLK, SMARCA4, SMARCA5, SMARCAL1, SMARCB1, SMARCC1, SMARCC2, SMC1A, SMC4, SMC6, SMTN, SMYD3, SMYD4, SNAP29, SND1, SNRNP200, SNRNP27, SNRNP35,
SNRNP70, SNRPA, SNRPA1, SNRPB, SNRPB2, SNRPC, SNRPD1, SNRPD2, SNRPD3, SNRPE, SNRPF, SNRPG, SNU13, SNX19, SNX3, SPATA31H1, SPATS2L, SPTAN1, SPTBN1, SPTLC1, SQOR, SQSTM1, SREK1, SRI, SRM,
SRP14, SRP19, SRP9, SRPRB, SRPX, SRRM2, SRRT, SRSF1, SRSF10, SRSF11, SRSF2, SRSF3, SRSF4, SRSF5, SRSF6, SRSF7, SRSF9, SSB, SSBP1, SSR1, SSR3, SSR4, SSRP1, ST13, ST6GALNAC6,
STAT2, STAT3, STAT5B, STBD1, STIP1, STK3, STK4, STMN1, STOM, STOML2, STON2, STRAP, STRBP, STUB1, SUB1, SUCLG1, SUCLG2, SUMO2, SUPT16H, SUPT4H1, SUPT5H, SV2A, SYK, SYMPK, SYNCRIP,
SYNE1, SYNGR1, SYNJ2BP, TAF15, TAF2, TAGLN2, TARDBP, TARS1, TARS2, TAX1BP3, TBC1D15, TBC1D2B, TBL2, TCERG1, TCF12, TCP1, TDG, TECR, TEFM, TENM2, TENM3, TERF2, TEX10, TEX2, TF,
TFAM, TFCP2, TFG, TFRC, TGM1, TGM3, THOC2, THOC6, THRAP3, TIA1, TIAL1, TIMM10, TIMM23, TIMM44, TIMM50, TKT, TLN1, TM9SF2, TMBIM4, TMC1, TMED10, TMED2, TMEM109, TMEM131L, TMEM160,
TMEM205, TMEM33, TMPO, TMPRSS11A, TMX1, TNF, TNFRSF18, TNFRSF1A, TNIK, TNK2, TNPO1, TNPO2, TNPO3, TNR, TNRC6B, TNRC6C, TNS2, TOMM22, TOMM34, TOMM70, TOP1, TOP2A, TOPBP1, TP53, TPH1,
TPI1, TPM1, TPP1, TPR, TRA2A, TRABD2A, TRADD, TRAF2, TRAF6, TRAK1, TRAP1, TRIM21, TRIM25, TRIM28, TRIM29, TRIM33, TRIM41, TRIM45, TRIP11, TRMT112, TRMT2A, TRMT6, TRMT61A, TRMT61B, TRPM1,
TRRAP, TSLIG3A, TSLIG3B, TSN, TSR1, TSR2, TTBK2, TTC1, TTC9C, TTLL12, TTN, TUBA1A, TUBA1B, TUBA1C, TUBA3C, TUBA4A, TUBB, TUBB1, TUBB2A, TUBB3, TUBB4A, TUBB4B, TUBB6, TUFM, TUT4,
TXNIP, TXNRD1, TYMS, U2AF1, U2AF2, U2SURP, UBA1, UBA5, UBA52, UBAP2L, UBB, UBC, UBD, UBE2C, UBE2D2, UBE2K, UBE2L3, UBE2M, UBE2V1, UBL4A, UBL5, UBQLN4, UBTF, UCHL5, UCK2,
UFL1, UGDH, UHRF1, UNC80, UPF1, UPF2, UQCRC1, UQCRC2, UQCRFS1, USP10, USP19, USP36, USP39, USP48, USP7, UTP18, VAMP3, VAMP8, VAPA, VAPB, VARS1, VASP, VAT1, VCAM1, VCL,
VCP, VDAC1, VDAC2, VHL, VIM, VPS35, VPS45, VSIG8, VTA1, VTN, WBP2, WDFY3, WDR1, WDR11, WDR36, WDR41, WDR45B, WDR48, WDR5, WDR62, WDR77, WIPF1, XAB2, XKRX, XPNPEP3,
XPO1, XPO5, XPOT, XRCC1, XRCC5, XRCC6, XRN2, XYLT1, YAE1, YAF2, YARS1, YBX1, YBX3, YES1, YIPF1, YKT6, YLPM1, YTHDC2, YTHDF2, YTHDF3, YWHAB, YWHAE, YWHAG, YWHAQ, YWHAZ,
ZBTB18, ZBTB40, ZC3H18, ZC3H4, ZC3H7B, ZC3HAV1, ZC3HAV1L, ZCCHC8, ZFHX3, ZMAT5, ZMPSTE24, ZNF106, ZNF207, ZNF326, ZNF354B, ZNF510, ZNF541, ZNF586, ZNF622, ZNF638, ZNF703, ZNF740, ZNF768, ZNF787, ZNFX1,
ZNG1F, ZNRD2, ZYX, ZZEF1
